Tympanic Membrane Perforation
Homo sapiens, Rat Genome Database disease ontology annotations

A temporary or persistent opening in the eardrum (TYMPANIC MEMBRANE). Clinical signs depend on the size, location, and associated pathological condition.

Identifier: DOID:9004210
Synonyms: Eardrum Perforation; Tympanic Membrane Rupture
Parent terms: is a auditory system disease; is a Wounds and Injuries
Evidence codes: IDA direct assay; ISO sequence orthology

Genes annotated directly (5):
- FGF2 (fibroblast growth factor 2): ISO PMID:9840508 | disease progression, ISO PMID:20015768 | treatment, IDA PMID:12897558; IDA PMID:8969759
- VEGFA (vascular endothelial growth factor A): ISO PMID:24012216 | disease progression, ISO PMID:20015768
- IL6 (interleukin 6): ISO PMID:24012216
- FGFR1 (fibroblast growth factor receptor 1): ISO PMID:21590482
- EGF (epidermal growth factor): treatment, IDA PMID:1437205
